autosomal recessive nonsyndromic deafness 91
Xenopus laevis, Alliance of Genome Resources disease annotations

An autosomal recessive nonsyndromic deafness that has material basis in mutation in the SERPINB6 gene on chromosome 6p25.

Identifier: DOID:0110536
Synonyms: autosomal recessive deafness 91; autosomal recessive nonsyndromic hearing loss 91; DFNB91; SERPINB6 autosomal recessive nonsyndromic deafness; SERPINB6-RELATED CONDITION
Parent terms: is a autosomal recessive nonsyndromic deafness
Evidence codes: IEA electronic annotation

Associated genes (1):
- serpinb6.L (serpin family B member 6 L homeolog): implicated via orthology, IEA based on SERPINB6 (Hsa)
